Organism: Schizosaccharomyces pombe
Source: PomBase single-locus phenotype annotations

Genes whose perturbation gives this phenotype (1):
- pma1 (P3-type proton ATPase Pma1): pma1-L16 (amino_acid_mutation, Not assayed or wild type, cell growth assay) PMID:25379379; pma1-L18 (amino_acid_mutation, Not assayed or wild type, cell growth assay) PMID:20829365

Phenotype: decreased glucose consumption
A cellular process phenotype observed in the vegetative growth phase of the life cycle in which the amount of glucose consumed by cells in a given time is lower than normal.
Identifier: FYPO:0004874
Synonyms: decreased glucose consumption during vegetative growth; reduced glucose consumption
Parent terms: is a abnormal metabolic process; is a cellular metabolism phenotype during vegetative growth
